C4BPA
Homo sapiens, Harmonizome dataset Pathway Commons Protein-Protein Interactions

complement component 4 binding protein, alpha. This gene encodes a member of a superfamily of proteins composed predominantly of tandemly arrayed short consensus repeats of approximately 60 amino acids. Along with a single, unique beta-chain, seven identical alpha-chains encoded by this gene assemble into the predominant isoform of C4b-binding protein, a multimeric protein that controls activation of the complement cascade through the classical pathway. The genes encoding both alpha and beta chains are located adjacent to each other on human chromosome 1 in the regulator of complement activation gene cluster. Two pseudogenes of this gene are also found in the cluster. [provided by RefSeq, Jul 2008] (NCBI Entrez Gene Database, 722)

Link: http://www.ncbi.nlm.nih.gov/gene/722
Set type: interacting protein
Association: protein-protein associations from low-throughput or high-throughput protein-protein interaction data
Measurement: association by data aggregation

Genes (81):
- A1BG (alpha-1-B glycoprotein)
- A2M (alpha-2-macroglobulin)
- AHSG (alpha 2-HS glycoprotein)
- ALB (albumin)
- AMBP (alpha-1-microglobulin/bikunin precursor)
- APCS (amyloid P component, serum)
- APOA1 (apolipoprotein A1)
- APOA2 (apolipoprotein A2)
- APOA4 (apolipoprotein A4)
- APOC1 (apolipoprotein C1)
- APOC2 (apolipoprotein C2)
- APOC3 (apolipoprotein C3)
- APOE (apolipoprotein E)
- APOM (apolipoprotein M)
- ASPM (assembly factor for spindle microtubules)
- BMPR2 (bone morphogenetic protein receptor type 2)
- C1R (complement C1r)
- C1S (complement C1s)
- C3 (complement C3)
- C4A (complement C4A (Chido/Rodgers blood group))
- C4BPB (complement component 4 binding protein beta)
- C6 (complement C6)
- C9 (complement C9)
- CD5L (CD5 molecule like)
- CFB (complement factor B)
- CFH (complement factor H)
- CLU (clusterin)
- COL6A6 (collagen type VI alpha 6 chain)
- CP (ceruloplasmin)
- DNA2 (DNA replication helicase/nuclease 2)
- DUOX1 (dual oxidase 1)
- EPYC (epiphycan)
- F2 (coagulation factor II, thrombin)
- FGA (fibrinogen alpha chain)
- FGB (fibrinogen beta chain)
- FGG (fibrinogen gamma chain)
- FN1 (fibronectin 1)
- FXYD6 (FXYD domain containing ion transport regulator 6)
- GC (GC vitamin D binding protein)
- GCC2 (GRIP and coiled-coil domain containing 2)
- GIT2 (GIT ArfGAP 2)
- GTF2I (general transcription factor IIi)
- HNF1A (HNF1 homeobox A)
- HNF4A (hepatocyte nuclear factor 4 alpha)
- HP (haptoglobin)
- HPR (haptoglobin-related protein)
- HRG (histidine rich glycoprotein)
- IGFALS (insulin like growth factor binding protein acid labile subunit)
- IGHG2 (immunoglobulin heavy constant gamma 2 (G2m marker))
- IGLC2 (immunoglobulin lambda constant 2)
- IGLL5 (immunoglobulin lambda like polypeptide 5)
- ITIH1 (inter-alpha-trypsin inhibitor heavy chain 1)
- ITIH2 (inter-alpha-trypsin inhibitor heavy chain 2)
- ITIH4 (inter-alpha-trypsin inhibitor heavy chain 4)
- KIAA0753 (KIAA0753)
- KIRREL1 (kirre like nephrin family adhesion molecule 1)
- KLC1 (kinesin light chain 1)
- KNG1 (kininogen 1)
- LBP (lipopolysaccharide binding protein)
- LRP1 (LDL receptor related protein 1)
- LUM (lumican)
- NFKB1 (nuclear factor kappa B subunit 1)
- NFKBIA (NFKB inhibitor alpha)
- OPTN (optineurin)
- ORM2 (orosomucoid 2)
- PLG (plasminogen)
- PON1 (paraoxonase 1)
- PON3 (paraoxonase 3)
- PROS1 (protein S)
- RELA (RELA proto-oncogene, NF-kB subunit)
- SAA2 (serum amyloid A2)
- SAA4 (serum amyloid A4, constitutive)
- SERPINA1 (serpin family A member 1)
- SERPIND1 (serpin family D member 1)
- SHBG (sex hormone binding globulin)
- SMARCD1 (SWI/SNF related BAF chromatin remodeling complex subunit D1)
- SPTLC2 (serine palmitoyltransferase long chain base subunit 2)
- TRIM33 (tripartite motif containing 33)
- TTR (transthyretin)
- UBE2L3 (ubiquitin conjugating enzyme E2 L3)
- VTN (vitronectin)
